Organism: Mus musculus
Source: MSigDB 2026.2.Mm, Mammalian Phenotype Ontology

Members (95):
- Ifnar1 (interferon (alpha and beta) receptor 1)
- Unc93b1 (unc-93 homolog B1, TLR signaling regulator)
- Tradd (TNFRSF1A-associated via death domain)
- Ticam1 (TIR domain containing adaptor molecule 1)
- Stim1 (stromal interaction molecule 1)
- Il1rap (interleukin 1 receptor accessory protein)
- Sqstm1 (sequestosome 1)
- Nod2 (nucleotide-binding oligomerization domain containing 2)
- Nfkbiz (nuclear factor of kappa light polypeptide gene enhancer in B cells inhibitor, zeta)
- Tnfsf11 (tumor necrosis factor (ligand) superfamily, member 11)
- Mex3c (mex3 RNA binding family member C)
- Tlr5 (toll-like receptor 5)
- Lgmn (legumain)
- Pbk (PDZ binding kinase)
- Cd14 (CD14 antigen)
- Slfn8 (schlafen 8)
- N4bp1 (NEDD4 binding protein 1)
- Cul5 (cullin 5)
- Slc15a4 (solute carrier family 15, member 4)
- Smad3 (SMAD family member 3)
- Azi2 (5-azacytidine induced gene 2)
- Nod1 (nucleotide-binding oligomerization domain containing 1)
- Mir155 (microRNA 155)
- Cxcl5 (C-X-C motif chemokine ligand 5)
- Trim8 (tripartite motif-containing 8)
- Ripk2 (receptor (TNFRSF)-interacting serine-threonine kinase 2)
- Clec4b1 (C-type lectin domain family 4, member b1)
- Tnfaip3 (tumor necrosis factor, alpha-induced protein 3)
- Ticam2 (TIR domain containing adaptor molecule 2)
- Gadd45b (growth arrest and DNA-damage-inducible 45 beta)
- Tlr4 (toll-like receptor 4)
- Dhx58 (DExH-box helicase 58)
- Tlr2 (toll-like receptor 2)
- Card9 (caspase recruitment domain family, member 9)
- Nampt (nicotinamide phosphoribosyltransferase)
- Coro1a (coronin, actin binding protein 1A)
- Il33 (interleukin 33)
- Mtdh (metadherin)
- Ifi204 (interferon activated gene 204)
- Ifih1 (interferon induced with helicase C domain 1)
- Tirap (toll-interleukin 1 receptor (TIR) domain-containing adaptor protein)
- Traf3ip2 (TRAF3 interacting protein 2)
- AW112010 (expressed sequence AW112010)
- Irak4 (interleukin-1 receptor-associated kinase 4)
- Cd36 (CD36 molecule)
- Ndrg2 (N-myc downstream regulated gene 2)
- Selenok (selenoprotein K)
- Sh2d3c (SH2 domain containing 3C)
- Fcmr (Fc fragment of IgM receptor)
- Sgms1 (sphingomyelin synthase 1)
- Ikbkb (inhibitor of kappaB kinase beta)
- Irf5 (interferon regulatory factor 5)
- Slc29a2 (solute carrier family 29 (nucleoside transporters), member 2)
- Ccr2 (C-C motif chemokine receptor 2)
- Apoe (apolipoprotein E)
- Dgkz (diacylglycerol kinase zeta)
- Nfkb1 (nuclear factor of kappa light polypeptide gene enhancer in B cells 1, p105)
- Traf6 (TNF receptor-associated factor 6)
- Pim2 (Pim2, proto-oncogene, serine/threonine kinase)
- Tril (TLR4 interactor with leucine-rich repeats)
- Clic4 (chloride intracellular channel 4)
- Ido2 (indoleamine 2,3-dioxygenase 2)
- Irak2 (interleukin-1 receptor-associated kinase 2)
- Cd200r1 (CD200 receptor 1)
- Map3k8 (mitogen-activated protein kinase kinase kinase 8)
- Klhdc10 (kelch domain containing 10)
- Cnpy3 (canopy FGF signaling regulator 3)
- Fcer1g (Fc receptor, IgE, high affinity I, gamma polypeptide)
- Tlr1 (toll-like receptor 1)
- Il1r1 (interleukin 1 receptor, type I)
- Ly96 (lymphocyte antigen 96)
- Siglec1 (sialic acid binding Ig-like lectin 1, sialoadhesin)
- Tlr6 (toll-like receptor 6)
- Cc2d1a (coiled-coil and C2 domain containing 1A)
- Clec4n (C-type lectin domain family 4, member n)
- Nlrc5 (NLR family, CARD domain containing 5)
- Clec4e (C-type lectin domain family 4, member e)
- Vdr (vitamin D (1,25-dihydroxyvitamin D3) receptor)
- Il19 (interleukin 19)
- Tnfrsf1a (tumor necrosis factor receptor superfamily, member 1a)
- F3 (coagulation factor III, tissue factor)
- Pla2g2d (phospholipase A2, group IID)
- Ikbkg (inhibitor of kappaB kinase gamma)
- Tnfrsf14 (tumor necrosis factor receptor superfamily, member 14 (herpesvirus entry mediator))
- Cd6 (CD6 antigen)
- Myd88 (myeloid differentiation primary response gene 88)
- Ccr5 (C-C motif chemokine receptor 5)
- Ifit2 (interferon-induced protein with tetratricopeptide repeats 2)
- Abhd16a (abhydrolase domain containing 16A)
- Fastk (Fas-activated serine/threonine kinase)
- Mavs (mitochondrial antiviral signaling protein)
- Peli1 (pellino 1)
- Tollip (toll interacting protein)
- Il17rb (interleukin 17 receptor B)
- Retnla (resistin like alpha)

Gene set: MP_DECREASED_INTERLEUKIN_6_SECRETION
reduction in the production or release of a cytokine that stimulates the growth and differentiation of B-cells and is also a growth factor for hybridomas and plasmacytomas, and is produced by many different cells including T-cells, monocytes and fibroblasts
Exact source: MP:0008706
